Organism: Rattus norvegicus
Source: Gene Ontology annotations
Aspect: molecular function
Evidence codes: IBA biological aspect of ancestor; IEA electronic annotation; ISO sequence orthology

Genes annotated directly (2):
- Ifnar1: enables, IBA; IEA; ISO
- Ifnar2: enables, IBA; IEA; ISO

GO term: type I interferon receptor activity
Combining with a type I interferon and transmitting the signal from one side of the membrane to the other to initiate a change in cell activity. Type I interferons include the interferon-alpha, beta, delta, epsilon, zeta, kappa, tau, and omega gene families.
Identifier: GO:0004905
Synonyms: type I IFN receptor activity
Parent terms: is a interferon receptor activity
